Relations of Homo sapiens PHB1 in MSigDB transcription factor motif sets, through Pathway Commons

PHB1 has its expression controlled by ESRRA.